Superiorly displaced ears
Homo sapiens, Human Phenotype Ontology gene annotations

Identifier: HP:0008541
Parent terms: is a Abnormal location of ears

Genes with this phenotype in their diseases (1):
- ZBTB20 (zinc finger and BTB domain containing 20): Primrose syndrome (OMIM:259050)
